# response to insulin (GO:0032868)

Organism: Danio rerio
Source: FishEnrichr library GO Biological Process 2018
Set type: genes annotated to a Gene Ontology biological process

Genes (16):
lepb, pparg, lepa, inpp5kb, rab13, pkma, pkmb, pck2, rab8a, rab8b, cpeb1b, pck1, inpp5ka, otop1, rab10, socs1a
